Organism: Homo sapiens
Source: Harmonizome dataset GTEx Tissue Gene Expression Profiles (part 1 of 3)
Set type: tissue
Association: gene-tissue associations by differential expression of gene across tissues
Measurement: gene expression by RNA-seq

High expression (4215):
CRTAM, B3GAT2, CALM3, DLGAP3, DLGAP1, TRAPPC6B, CAMKK2, GALNTL5, CT45A5, LINC00320, SLC17A7, PPP3CA, SYT2, OIP5-AS1, MAP1A, ANKRD19P, MEPE, OPALIN, OTP, KLHDC3, LINC01551, HPCA, MOBP, MOG, DLGAP1-AS4,
RPRML, IFNA21, C18orf32, VAC14-AS1, YWHAH, SMIM13, TSR2, IGSF8, PRR35, MDGA2, DYNLL2, ZCCHC17, NRIP3, MAPK1, MAPK9, CLDND1, DRD3, DRD1, TTC9B, KIF3C, SNX32, TRIM59, SLC25A5P3, MBP, SLAIN1,
ARPP19, HIPK2, CAMTA1, TERF1P1, MAP3K10, TMEM183AP1, CNKSR2, QDPR, OTUD7A, RESP18, DCLRE1CP1, SLC39A12-AS1, HCRT, LRTM2, SYN2, CNPY1, APC, PRKACB, KCNK9, KCNK4, ACRV1, VAX1, CABP1, APBA1, COX5BP6,
ACBD7, CHN1, SOX2-OT, ZP2, HTR2C, ERMN, FEZF2, GABRD, GNG7, GNG3, OMG, NSFP1, BARHL2, CSPG5, RAPGEF4-AS1, NTSR2, KRT18P48, SLC24A2, CDH8, MGAT5B, PAQR6, NR2E1, GPR45, GSK3A, LINC00499,
TAFA1, ARL6IP1, TMEM132E-DT, PTPN5, GABRG1, GLRA1, LANCL1, CACNG8, CACNG3, CACNG7, NEUROD2, NEUROD1, NEUROD6, OTX2, CLEC2L, PSD2, GRM4, GRM1, GRM2, GRM3, EN2, FGF3, CNDP1, SEPHS1P6, PMCH,
TP53INP2, GAD2, MAP2K4, CACYBP, DCTN1-AS1, TP53TG5, CPLX4, SLC39A12, MTURN, AVP, OXT, GPR101, WNT8A, HIPK4, NAPG, NAPB, ANXA2P3, GNG13, SYNDIG1L, CA11, C12orf76, C2orf80, CACNB4, PCDH9, ABCG4,
SPATA31A7, MOAP1, WASF1, MIR9-1HG, GABRA6, GABRA1, RAB3A, OLIG2, OLIG1, GFAP, LPCAT2BP, TBR1, EPHX4, CSMD2, CSMD1, PHF24, CACNA1A, KCNJ9, ALS2, GPR137C, SKOR2, FAM131B, VSTM2B, MIR124-1HG, VXN,
CNTNAP4, CROCCP1, LINC00606, MZT1, INSM2, PDYN, CRB1, ENOPH1, PRMT8, NANOS3, HTR5A, THAP10, PPP3R1, SEPTIN8, SEPTIN3, NECAB1, HTR6, SOX1, USP17L12, GOLGA7, CAMK4, RIT2, HRH3, TMEM144, SAP18,
GUCA1A, C1orf216, AAK1, NCAN, ELAVL2, FAM168A, FEZ1, SYNJ1, OR1F1, APC2, ZBTB18, NIPA1, ARF3, CBLN3, CBLN1, TMEM235, ZIC5, ZIC3, SCRT1, SCRT2, MTMR9, HAPLN2, PRKCG, FAM171A1, OSTM1-AS1,
FBXW11, SLC9A6, BARHL1, C1QL3, OPCML, SLC12A5, MIR124-2HG, AASDHPPT, IDS, TMEM178A, PPP2CA, PACSIN1, GPR83, FOXD4L6, PCDHGC4, GPM6A, MAP6D1, NCDN, NPVF, SYNPR, SRPK2, KIF5A, TRIM37, FDPSP4, ANO3,
SLC1A2, CACYBPP2, STX1B, STMN4, BCAN, PITHD1, ZIC2, AHCYL1, BEND6, MCHR2, EIF4E, LINGO1, MYO5A, PPIAP21, OTOF, ELFN2, MDGA1, TTC7B, HEPACAM, C1QL2, VHLL, NSF, CALM1, IQSEC2, DPF1,
RFPL1S, SLC25A41, RNU6-2, ARNT2, CORT, DNM3, OR14I1, RPL13AP2, KCNC1, NRGN, MC3R, PRSS51, TUBB2BP1, GNB1, TERF1P2, GDPD1, RAB41, LINC00641, ANKS1B, GRM5, GABBR2, KCNIP1, CBLN2, CNGB1, BTBD17,
DEAF1, HPCAL4, CHORDC2P, ANKRD34A, DNAJC6, SLC25A23, RTN3, SERPINI1, GABRB2, ELAVL3, TLX3, KCNJ10, TSPAN7, PPEF1, GRM5-AS1, CARNS1, GAREM2, NPAS3, MAGEA12, FRMPD4, NDRG3, ATG4C, TNR, ATP1B2, PRKAR1B,
OR2H5P, PEA15, SNAP25, SYN1, ZIC1, FXYD7, THRA, DLG2, PCDH9-AS1, ALDOC, KLHL32, GRIN1, SLC1A3, GLRA2, FAM107A, DIRAS2, RAB6B, CCSAP, PPP1R7, GPR179, CDK5, SNCB, UQCRHP1, MTSS2, SH2D5,
GBX2, RGS4, SV2B, LASP1NB, TRIM23, SYT1, UBE2N, CDK5R1, SPAST, KIF5C, AMBN, BAALC, PPFIA4, SLCO1A2, POLR3F, SLC6A3, SEPTIN4, SEPTIN12, MIR628, ADGRB2, STK32C, UNC13C, CALHM1, HHIPL1, ZIC4,
UBE2V2, NAP1L2, SCOC, OBI1-AS1, MAGEE1, RPH3A, CCDC88A, BAP1, FAM120A2P, MT3, RIMS3, SKA2, SLC4A10, SLF1, TFPT, LINC00460, SLC1A6, CAMKMT, FAM234B, UBR7, PNMA2, ARHGEF9, FAM216A, SCN2B, C11orf87,
ADARB2-AS1, IGIP, DHFRP2, RAB40B, SAMD14, DTNA, PNMA5, UBE2K, CAMKV, ASIC1, PHYHIP, MIR3917, IFNW1, ANK2, CDRT15L2, SHISA7, SEZ6L, PRR18, KCTD2, FOXB1, IL17D, TUBB2A, VSTM2A, SLCO1C1, PKP4,
ENO2, YWHAE, CRIPT, AK5, GRIN3A, ATP6V1H, SLC35D3, CACNG2, HSPH1, TPPP, PDXP, GABRA5, RAP2A, SRRM4, STARD4-AS1, NREP, GRIA4, KIRREL3-AS2, ADAM22, GPR151, RPS11P6, PAAF1, OLA1, DNM1, NAP1L3,
CHRM5, WSB2, OLFM3, RGS7, SULT4A1, BTBD9, SEC61A2, FKBP1B, CLIP2, ATP9A, TMTC4, RAPGEF4, GPRC5B, LINC00552, CT55, SOCS7, RPS3AP22, SCN2A, CAMK2A, SETSIP, MAPRE2, KLHL2, CRYGA, HMX1, CREG2,
SYNGR3, PACC1, NPTXR, STMN1, FGF14-IT1, PTPRZ1, CNTNAP2, SAG, LINC00515, ANHX, STMN2, DCLK2, CORO2B, HPRT1, UBL5P2, ZIC4-AS1, CASKIN1, PCDHGC5, NEFL, UROS, ERHP1, GSX1, SMIM10L2B, TRIM9, KIRREL3,
IGLON5, PRDM12, AKAP11, PREPL, PRB2, PIN1, ENC1, AGAP2, ABHD8, TEF, FAM219A, HDHD2, WDR47, RGS20, KIAA1549L, LIPT1P1, NKRF, RFK, YWHAB, RAB6A, GUCY1B1, ADAM11, BSX, GAP43, CAMK1D,
TUBB2B, FAM181B, CHN2, OPRM1, CPLX1, C3orf49, SSTR4, SLC5A11, SYT11, AKAP5, PDZD9, ATL1, FGF13, TSPYL4, PAX6, NUDCD3, RNF112, FSD1, KCNQ3, BAG4, UBQLN2, ENHO, MAP2, ADD2, TTC1,
DPYSL2, GPR85, MEGF8, DOHH, NKIRAS1, LINC00507, GPHN, TCFL5, FAIM2, PNLDC1, OTOL1, GRIK1, RPL27AP, HNRNPA1P46, CCDC177, SMIM45, GRID2, YJEFN3, CALM2, PPP2R5B, TDRG1, MIR9-2HG, PAFAH1B1, ZNHIT3, BPIFB9P,
RPL17P43, B4GALNT1, GABARAPL2, EXD1, SHTN1, APBA2, LHX2, INTS4P1, GRIN2A, CPB2-AS1, FBXO45, VSNL1, LINC00290, LMO4, NMBR, TMEM74, EFR3B, FRMPD2B, GPR52, LANCL2, ISLR2, NRXN2, AQP4, GET1, FREM3,
GABRA3, RNF208, FSTL5, SUB1, LINC01561, KCNIP4, GPR88, FAM238B, FOXG1, SMIM17, MIR3665, RETREG2, HTR1A, FBXL16, RNF220, GRIA1, SFXN5, AGAP1, CPLX2, C4orf50, FABP7, BSN, SLC4A1AP, BEAN1, RFPL1,
DYNC1LI2, RPS4XP4, ZMAT2, RPS15P5, LACC1, OPRK1, RTN1, AP3M2, ARHGAP21, PAIP2B, ABCA17P, RFPL3, LINC00957, FBXL18, FOXD4L3, LINC00391, KCNH1, ZKSCAN8P2, CEND1, PLCB1, RIMS1, CTNND2, PSD3, CDH20, COLGALT2,
USP32P3, SYNGR1, BTBD10, PLPPR5, INHBA-AS1, DNAJC7, TBC1D28, ACSL6, BOLA3-DT, SEZ6, NRG3, SCN1A, RPL18P13, LRRC7, FEZF1, KCNS1, GPR37, CPEB3, SV2C, SV2A, SLITRK2, CCDC175, PIGX, TRIM67, DNM1L,
B3GNT1, RNY1, CA10, MAP7D2, SHF, GUSBP12, SERBP1P3, CTNNA2, PRNP, HABP4, GAD1, CSAG1, WDR7, VN1R90P, TEX29, PIP4K2A, CRH, CAMK2N1, GSG1L, SH3GL3, SERP2, C1orf146, OR1F2P, SCN4B, DPYSL5,
SDCBPP2, CERS1, NAP1L5, RASGRF1, MYRIP, RBMY2HP, OLFM1, JAKMIP1, ANKRD46, WIPF2, POLB, CELF5, PPP2R2B, RAB11FIP4, KCNQ1DN, RND2, ODAPH, ATP2B1, NIPAL3, LINC01546, TRIM43CP, SERINC1, SUN3, SLC2A13, TOMM20,
LRFN2, MLC1, TMEM278, SHANK1, SNPH, RUFY2, LZTS3, KIF25-AS1, ZNF488, ELOVL2-AS1, TMCC2, RTN4R, VPS26B, SNAP91, DTNBP1, ABI2, SOHLH1, FAM217B, AMER2, RNF141, NANOS2, HCRTR2, ANKRD40, COPS9, LRRC72,
VBP1, SEPTIN7, WNT10B, DCX, ATP2B2, TAOK3, TMEM151A, MTNR1B, KRT8P26, CCK, MTND5P12, ANLN, POU3F2, TRIM51FP, HCG24, ADAM20P1, DLG1, MAGEE2, LINC00486, CDH10, ROM1, CDH9, LAMP5, GRK6P1, SSX2IP,
EPHB1, KIF21A, ABHD17B, DGKB, TMEM132D, CADM2, C1orf52, ZNF365, PIP4K2B, CACNA2D3-AS1, PLEKHB1, ANKRD34B, OR2H2, C11orf96, ZCRB1, MAPK8IP2, CDH22, ARMC1, PLP1, RASL10A, PSRC1, ZNF534, KCNV1, ANKRD18DP, MEIOC,
PDZD4, CALN1, KCNC4, FAM241B, NORAD, GLRB, BTBD8, PLPPR3, LIX1, DISP2, WAC-AS1, ZFP1, LINC00951, C10orf90, GABRA2, LIMK1, GRIK2, HCN2, SRP68P3, TRPC5, GTF2IP1, TTYH1, H2AZ2, PCDHAC2, CNTN2,
ZNF847P, CALM2P2, KIAA0930, GPR26, ADGRB1, RNF11, ACTN4P2, ARHGAP35, ACTR3B, RNASEH1P2, GMFB, HDAC11, SLC6A7, MEGF10, HSFY3P, ST18, YWHAG, GOLGA6L1, MRO, CDK14, PITPNC1, KRT8P1, TULP4, SLITRK1, PABPC1L2B,
TMEFF1, NEFM, STRC, DSTYK, P2RY12, PCYT1B, RPL13AP, CPNE9, KCNE5, DGCR5, LINC03122, GABRG2, HMGN2P4, GRIA3, ZNF33CP, AKAIN1, LHFPL3, TRIM2, KLHL1, CNTNAP5, LINC00658, CATSPERZ, MC4R, SYCE1, TMEM59L,
TAFA2, IMPG1, MATR3, ATP6V1C1, MIR3682, SOWAHA, ELAVL4, VSTM2A-OT1, WDR11-DT, GABRA4, HAR1A, TUBA1A, POU3F4, DCAF4L2, SYP-AS1, GLCE, JPH3, TFAP2E, C1DP4, LGI3, KBTBD11, FBXO41, EVI5L, MAG, SEPTIN5,
FAM163B, SLC6A1, SPOCK3, SCAMP1, LINC00207, MEGF11, PFDN4, NECAB2, MIR4724, CTAGE13P, ZNF30, CYP46A1, CLYBL-AS1, EFCAB9, TMEM183A, EEF1A1P8, NHLH1, OR1D3P, TMEM14A, SLC25A31, HMGB1P37, TFAMP1, LRRC3B, KCTD4, SIK3,
R3HDM1, TFAP2D, FRG2, TUBB4A, VPS53, SLC35F3, MCF2L2, MAGI2-IT1, SYT3, PABPC3, SLC35B4, CACNA1E, DIP2B, BTRC, CELF4, MTRNR2L8, PRKCZ, KCNA1, KCNF1, KCND2, KCTD8, SPATA2, LGI1, MTRNR2L2, TBC1D12,
SLC32A1, LETM2, PA2G4P2, NT5CP2, CNTNAP1, TMEM170B, DBIL5P, INSYN2A, NSMF, ZFP69B, TSLIG3B, ADCY1, MIR9-3HG, PDE1B, NPTX1, GPM6B, AMN1, GJD4, LRRC63, GRIN2C, MINDY4B, FAM81A, LINC01549, KIF6, KCND3,
NKX6-2, NKAIN2, STMN3, TPRG1L, TIAM1, ACSBG1, STAU2, CABLES1, ANP32E, OR7E26P, MOS, TUSC2, KIF25, CHCHD6, PDE6B, OR2L13, RGR, SLC18B1, ADGRA1, RGS7BP, PTPRA, RPS17P2, SERF1A, STOML1, EPOP,
PROKR2, RIMKLA, ANKRD63, ADORA1, PNPT1P2, ZNF804A, SNX18P2, IPO8P1, OSTN, GALNT13, CHRNB2, OR9A2, PTPRT, ANK3, PFN2, PEX5L, RNA5SP196, GRM7, ZDHHC22, AIRN, UNCX, ZNF571-AS1, ZSCAN5B, HSD11B1L, ARPP21,
VWC2L, DLG4, USP32P2, ETV1, PHACTR3, IP6K1, PRR19, FGF14, C22orf46P, PTER, OCIAD1, POU4F2, ADCYAP1R1, KIFAP3, KASH5, LRRTM1, METTL6, HSFY1, RPL5P24, OR13E1P, TUNAR, AQP4-AS1, IGSF21, GPR75, LOH12CR2,
BTBD3, NECAP1, KCNK18, SNAI3-AS1, B3GAT1, HSPBP1, RRH, KATNB1, TESPA1, PTH2, UBBP4, PHYHIPL, ATP6V1E1, TRIM17, PAICSP3, DIPK1C, INPP5F, DLX1, NDST3, UBE2MP1, SRCIN1, GPR158, TCEAL7, KCNA2, ASF1A,
POLR3H, MBLAC2, WASF3, ENOX1-AS1, HNRNPKP3, RPL7P45, ATP6V0E2, KCNG4, TBPL1, KLHL35, SNX27, CCDC136, SYNJ2, USP46, RNVU1-7, NMNAT2, CPNE6, NANOGP4, DPH3P1, GPRASP3, PES1P1, SLC30A3, MSANTD1, IQSEC3, GPR12,
VN1R35P, EIF4E1B, CDIP1, SPOCK2, NUDT11, PSIP1, ANKRD18CP, AMIGO1, CRACDL, VN1R42P, IMPDH1P11, HSP90AA1, FAM171B, ERBIN, FOXD4, VN1R20P, GET1P1, DAGLA, C10orf105, APBB1, BEX4, PLPP4, OPRD1, OTX2-AS1, PPFIA2,
RPS6KA2-AS1, SOX1-OT, PIANP, NPM1P21, EFCAB5, BDNF-AS, AHCYP3, RHBDL1, SYNGR4, HTR3B, ASPNAT, CENPVL3, BMERB1, ARHGEF33, ETNPPL, DDAH1, NDUFV1-DT, LKAAEAR1, RAB3C, DYNC1I1, DNAJC5, SLC35F4, ACTR6, UBE2F-SCLY, MKKS,
ZDHHC20P3, TRPC5OS, SPTAN1, TMEM81, BHLHA9, EPS15, ABCC12, GOLGA7B, MICU3, CEP15, PAK5, GARIN5A, SEPHS1P1, CNIH3, RAP1GDS1, HDGFL3, TRIM51DP, NUDT3, LINC00588, FTH1P27, MAPT, PNMA6B, RGS8, RN7SL5P, SYP,
PGM2L1, PACS2, NF2, HMGB1P13, ZNF725P, PCDH11Y, CNMD, RPL5P23, CCDC34, FRG2B, COL20A1, DDHD2, GPR162, ATP1A3, MAP3K9, LINC00323, PPP2CB, PPP1R3F, MMP24, SRRM3, IGLCOR22-2, SEPTIN7P6, RBP3, TRAK2, ENTREP2,
SALL4P2, GDAP1, AMZ1, DLX6, STH, SLC19A4P, DBX2, MAGED4, VPS50, PPP5D1P, EXOSC3P2, ADCY8, NCAM2, PSMD10, VAT1L, SYN3, RAB15, PDZD11, LINC00898, PPP1R16B, NTM, MAP2K1, ICAM5, TMEM145, KRT17P1,
MAP7, TUBA3GP, CLASP2, PURG, USP27X, SLU7, TOPAZ1, FBXW7, ADARB2, RFTN2, ZSWIM9, KIF3A, FUNDC1, PLCH1-AS1, GDI1, LINC02693, APLP1, CCDC144CP, WDFY3, RAB33A, CLEC9A, CRTC1, MTCL1, OR13J1, SLC16A14P1,
NCS1, ATP2B3, EGR4, FSD1L, KHDC3L, RHO, GALNT9, PCDH8, BTBD18, CLVS1, TTYH2, TRIM41, STX16-NPEPL1, CNIH2, LYZL4, EEF1A1P34, CFAP95-DT, INPP4A, C5orf47, KIF4B, RALYL, SCD5, TMEM266, PABPC1L2A, PRRT1,
FAM106DP, ANKIB1, GPR158-AS1, CCDC91, MMD2, TMEM169, HS3ST4, AP2B1, DYNC1H1, PRSS54, KRT17P2, RNF182, HS3ST5, SYT6, RAB3IP, ARHGDIG, PHLPP1, UQCRHP2, SLC6A1-AS1, SH3GL2, FRS3, LINC00404, STXBP1, RASD2, GABBR1,
GPR139, KRTAP5-AS1, HTATSF1P2, ULK2, GNAO1, LRRC55, TUBA1B, ZFYVE28, MYT1L, NLGN3, TSPYL1, HDDC2, LZTS1, HIVEP2, VENTXP5, MAP1B, OPCML-IT1, DBNDD1, TAGLN3, RPL23AP69, FOXD4L1, ZNF883, DRD5, GRIN2B, TYRL,
TMEM132E, NETO1, SMIM43, KIAA0087, SNRPN, RPRD1A, EPB41L1, THAP12P8, UNC5A, ELOCP2, HERC2P3, RAPGEF5, MRPL48, SMARCE1P5, ATXN8OS, MLF2, CST3, STUM, DNAJC18, PCDHA5, GPR6, RBM48, SBK1, HNRNPA1P24, DOC2B,
ACBD5, USP12-AS2, TPTE2, KIFBP, CIT, LRRC4, DNAJB2, LINC00051, LINC00698, KIFC2, STOX1, VAX2, ZNG1F, OR2M4, DCTN1, NDFIP1, CNTN1, PENK, DACH2, METRN, TAF13, TUSC7, FAM135B, MIR219A2, ASPHD1,
RIMS4, CT45A3, C2orf69, SMIM8, SCRN1, RTN3P1, CSMD3, PTPRD, TMEM126B, CDRT15P2, VN1R40P, FBXO44, SVOP, C1orf94, CADM2-AS1, PGBD1, LINC00844, PFDN1, LINC00620, AP4S1, LRRC40, ATP6V1A, SNRNP25, MAGI2-AS2, GNAQ,
C1QTNF4, GXYLT1P2, RPLP0P1, VN1R110P, PLPPR1, KIAA0513, TMEM161B-DT, HMGCLL1, KCNK1, RNGTTP1, CCDC144A, FRMD5, TUBBP9, KIAA0319, SCAMP5, NGEF, DPPA5P1, ITFG1, NRSN2, FAM169A, CACNG5, RNA5SP393, PVALB, PDE10A, SPRY3,
MFF, CNNM1, ACHE, PRKAG2-AS1, LIN28B-AS1, PJA2, PNMA6A, TDRKH, ANP32CP, NPSR1, MSH2, CCP110, KCNJ4, SEC14L5, ALDH5A1, PPP2R2C, FAM50B, SCG3, NPS, TTLL11, ST8SIA3, CIDECP1, PPP1R9B, KBTBD6, EHD3,
DNM1P32, GDF11, C2CD4C, SIRPA, LINC00700, ZNF382, LMBRD2, DCLK1, SMIM29, TRIM51JP, NOS2P3, SPTBN4, MAP4K4, KIF1A, LINC00326, MED29, RASGEF1A, DDA1, BRSK1, DPP10, SIPA1L1, KCNQ2, YPEL4, USP29, GDAP1L1,
GPRIN1, CABP7, RLBP1, CASC2, TRIM46, FAM131C, ARHGAP22, RIPPLY2, BCL7A, CLSTN3, CNP, MAPK4, BRMS1L, MFAP1P1, HNRNPUL2, TSPYL6, ZNF815P, IFNA12P, RFKP1, CAMKK1, NDUFB8, SEC62, SNCA, LRRN1, ADAM23,
TRAF6P1, MRPL9P1, NTRK2, CDK2AP1, SPRYD3, SLC8A2, FAHD2CP, NCEH1, INA, RPL5P3, UCHL1, REEP2, KLF7P1, IGHV1OR15-6, RN7SL3, GABRB1, MAGI2, OCM, GPC5, DYNLL1, ERC2, ZER1, LY6H, YWHAH-AS1, SLC35F1,
FLRT1, C10orf53, ATXN7L3, SCN3A, BHLHE22, PTPRR, NRXN1, RASGRP1, AKTIP, THY1, DPH6-DT, CDR2L, MTMR7, AGGF1, CHST1, GPR37L1, GPHB5, CPE, SPATA31C1, MYT1, FRG1BP, FGF17, P2RX7, PAK1, MAPT-AS1,
CDS2, FAM168B, ARL8A, ATP6V1G1P2, FAM181A, SNAP25-AS1, SUGT1P3, LDLRAD4, RB1CC1, PHB1P4, ANKRD34C, TMEFF2, CHRNA6, EFNB3, CLASP1, SNTG1, LMTK3, ATP6V1E1P1, CADPS2, ADGRB3, WDFY3-AS2, AMER3, OR8B10P, SPATA3, ZFR,
PCDHA1, PPP1R17, FBXL19, KHDC1P1, CACNA2D3, RNFT2, MVB12B, KRT8P7, MGAT3, IGKV1OR2-118, PDE6H, SEPTIN7P7, GUSBP1, PTPN4, CACNA1B, HTR2A, GNL1, KRT8P31, ACTL6B, PHACTR1, LRRTM3, HES7, FGF1, TMOD2, SNORA8,
LMCD1-AS1, SLC6A11, KCNC2, OR7E154P, OTUB1, HECW1-IT1, PI4KA, CHST10, BCAS1, PCDHA9, ZNF705A, NRSN1, TLCD3B, AP1S1, SYT4, SRGAP2, CERS5, STK31, TNPO2, SPOCK1, ATCAY, MAP1LC3A, HSPA8P11, RTP1, OR3A3,
HECW1, CDR1, EPB41L3, NETO2, LRRC4C, PPP4R4, VPS41, VSX1, ADGRL1, KCNT1, RNU1-28P, PAFAH1B3, HERC3, TUBG2, CTXN1, PARP2, C3orf18, ITPK1, HMGB1P19, DISP3, ITPKA, FOXB2, LRP4, GABRB3, HNRNPA1P42,
C14orf132, CDH18, ABCB10P1, PCDH8P1, KIF5B, INIP, GABARAPL3, MTRNR2L12, ARHGEF26-AS1, TMEM240, CLK4, RNF175, PRRG1, RBM22P2, LRRTM4, SPRYD7, ATP6V0A1, RUNDC3A, IFNWP9, THAP12P2, RNF157, UBE2E1-AS1, NXT1P1, SLC25A5P5, PPP1R1B,
CCDC92, OTUD6B-AS1, DLX6-AS1, AGPAT5, PABPC1P11, PHEX-AS1, LINC00523, ELMOD1, CADM3, WBP2P1, NPM1P40, DOCK3, TNIK, KRTAP5-2, TMEM121B, FUT9, PAQR8, WNK1, DCC, PCMT1, PAQR4, OR6D1P, FBXL17, GAPDHP66, CAMSAP2,
LARP6, LINC00856, ASTN1, MRFAP1L1, AMPH, DBNDD2, CNN2P8, PPEF2, HYAL3, CAMK2B, NRCAM, HMGB3P22, CHADL, MCMDC2, RPS26P55, NOVA2, ERI3, RGS17, ATOH7, OR12D2, BRINP2, ZNF25, NDRG2, KNCN, UBL3,
ELOVL2, DYNLT2B, MIR3911, KRT18P42, JAKMIP2, SEMA6B, FEZF1-AS1, RBFOX1, DPYSL4, SRSF12, ATP6V0E2-AS1, SRGAP3-AS3, PIGCP1, GRIA2, RAB39B, ASB1, ZNF569, SMOX, BCAS2, KLC2, CCDC184, RN7SKP7, CFAP97D1, FAM220BP, MPP2,
ADCYAP1, TPGS2, KCTD17, CMC2, SLC25A18, SPHKAP, VSX2, FAT2, CRYM, CLSTN1, NELL2, CHRNB3, CDK19, SLC44A1, PCDH15, TMEM191C, BLOC1S2, TP53BP2, DRAXIN, ASIC2, FMNL2, NF1P3, PTPN11, DOC2A, DLGAP2,
POLR3G, RNA5SP216, VN2R19P, HCN1, PANX2, ZNF271P, POU3F3, PGAP4, AIMP1P1, EVI2A, PCDHGB1, KCNAB2, SLC15A5, ATXN7L3B, SNAPC5, HMGB3P1, MAGED4B, SRGAP3, KCNK10, PPIL1P1, LINC00609, VSTM5, CTAGE3P, PPEF1-AS1, SYT12,
PEX11B, TTBK1, UBE2M, AGPAT4, LINC00945, ACTBP6, PRSS55, AMZ2, FAM182A, DYNLRB1, ZNF461, STOX2, SGTB, KCNH3, PNMA8A, LSAMP, H2BC27P, RELN, ZNF723, CTAGE14P, CHD7, OR2L2, TRIM53CP, MAST1, OSBPL1A,
SLC22A14, SCRG1, USP17L1, LINC00343, DMTN, CSRNP3, ANKRD30BL, MTAPP1, CTXN2, PCDHGA9, TCEAL5, NCALD, MMP16, KLHL3, LGALS13, MTND2P28, ROBO2, B3GALNT1, ECE2, FAM133A, OR2H1, RNF157-AS1, RFX4, TBC1D24, CACNG4,
MIR1302-11, LCN15, CNN2P4, GAS7, LLGL1, KCNH1-IT1, B4GALT6, DLL3, RASGEF1C, LHX1, ADCY2, PNMA1, ZBTB41, LINC02869, FBXO2, MAPKBP1, ACOT7, MICAL2, OR7E125P, PDZD7, POU4F1, CTBP2P2, APP, UGT8, ANKRD20A10P,
PGBD5, RNA5SP515, MIR5010, POLR2I, CAMK1G, OR7E157P, EPHA5, CETN4P, LRRC4B, LINC00642, IFNA6, ERICH3, LINC01216, NOL4, SRGAP2-AS1, TM2D3, TRIML2, SERF1B, RTN4, OR7E155P, MTRNR2L10, TMEM160, CDK18, GGNBP1, NLGN1,
BRICD5, NPM1P49, LRRC53, CRYGB, TBCB, ARHGAP42P2, NACC2, GIT1, HAPLN4, RNF187, RNU6-33P, IGBP1P4, ACYP2, AJAP1, TATDN3, SSU72L6, PEBP1P1, DNAH17, AGBL4, POLR2KP2, G3BP2, GSK3B, SLC6A17, KIF2A, TMEM132A,
CDIPTOSP, MIR181C, ZFP57, NSRP1P1, PCDHA8, RPS23P5, KIF26B, GPR22, BRSK2, SORCS3, CERCAM, COPRS, UBE2QL1, DDX4, LINC00601, SNORA14B, LRP1B, TAC1, SALL2, CHAT, SHISA9, UBE2W, PCDHA6, MTND4P9, FMN2,
ADAMTS18, UNC80, DLGAP1-AS3, KAT2B, LUZP2, TERF2IP, MTCL2, JPH4, NKAIN1P1, RABEP1, MTND1P23, RCN2, ADGRL3, LINC00304, YPEL1, FAM201B, PNMA3, PCDHA13, CADM1, RUNDC3B, PYDC1, NLK, MPPED1, RNF8, DDN,
SYT5, GRIK4, RPL36AP26, LINC00354, MIR137HG, CNRIP1, SOX11, DUSP8, DLEU7, RPL7AP8, BEX5, ABCB9, DNAAF9, GHRH, WBP2, CALCR, CLCN4, SCRN3, KCNS2, PIP4P2, LINC00674, TMEM130, CLIP3, CLVS2, ERAS,
PGBDF, GRM8, LINC00299, MYADML2, NRXN3, DDX25, SYT9, C22orf31, DIPK1A, SLC6A15, ZBED11, CADPS, HACE1, HECTD4, MOCS2, KCNQ5, LMTK2, RPSAP53, NOS2P2, KCNH5, VMA21, CDK16, CCNE2, ARL6, ARPP21-AS1,
MTRNR2L9, IFNA11P, ADAMTS20, NHLH2, LINC00639, TMEM132B, MAPK10, RNVU1-18, NKAIN4, NIM1K, OLA1P1, XKR7, PPME1, ABR, HES5, NRN1, MTND5P6, FAM74A1, GRIN2D, SLITRK5, GJC2, CLRN2, OPA1, HEATR4, UBAP1L,
FAM171A2, CDK17, NKX6-3, RPL7L1P5, MICF, HMGB3P11, ABCA2, SPEF1, RBPJP7, RPPH1, NPIPB7, MATK, MMD, NALCN, RN7SL2, TMEM196, HMGB1P29, ETDB, SMIM18, SANBR, DNER, PTPRN2, CSTPP1, NGB, PCP4L1,
STARD6, RGS9, DOCK4, NKAIN1, RUFY3, GCSH, TRAM1L1, NYAP1, LY86-AS1, L1CAM, KCNH4, BEX1, ARK2C, CCDC106, SPPL2C, GAPDHP71, CASTOR3P, MORN4, SERGEF, REEP5, TUBB3, NALCN-AS1, KIF9-AS1, RNU6-6P, PMP2,
S100B, FBLL1, KCTD13, WSCD1, CT45A1, FTH1P15, PCLO, SLC22A15, PLPPR4, RHBDL3, RBSN, KLHL2P1, TAFA5, SLC25A22, EDIL3, HTR1D, NBEA, C16orf96, ELOBP1, PTP4A1P1, LHFPL4, ISCA1, PXK, DENND5A, TCEAL6,
APOOP5, AIFM3, NACAD, KIF3B, CMTM5, ZNF652P1, PRKCE, TCEA2, SOX8, ELMO2, PABPC1P8, MIR181D, ACP7, TAS2R4, QKI, ZMAT4, LINC00636, ANKRD13B, PIRT, TMEM229A, MTBP, MTND5P16, GOLGA6L16P, CRB2, VTN,
DLX2, NPFFR1, RASL10B, MIR1302-10, CDK5R2, PJA1, SELENOW, ACAP2-IT1, MIR3180-3, FAM199X, LYSMD2, SAMD12, SLC17A6, DOK6, ANKRD45, DGKZP1, IQSEC1, GLRA3, MRPS21P3, PPM1E, SPINK9, GPR149, SLC24A5, PRKCB, KCNMB4,
SMKR1, SYNDIG1, TEX26, ALOX15P2, ATP8A2, CAMK2N2, PLAC8L1, CROCCP5, FAM182B, TARS3, TAS2R1, MAPRE3, B3GNT4, NDUFAF4, CDH4, PODXL2, DPP8, ZNF285CP, ROGDI, RABIF, COBL, MMP17, PCDHGC3, ENOX1-AS2, ABHD17AP1,
UBE2CP4, WNT1, RBX1, SGSM1, CEP170, ACTBP7, RFPL2, CBLN4, TRBV20OR9-2, PALM, UNC13A, AGAP3, SLC36A4, TMEM242, HNRNPCP3, RPL7AP14, SLC22A17, BCL2L2, SLC13A4, ENO4, DSCAM, CCDC85B, SPRN, ZNF470, EIF3EP1,
BEX2, SHISA8, TP53TG3C, ZFAND2A, SCN3B, TSPAN5, ZFYVE9, MTND4P29, NELL1, KHDRBS3, LCN8, TP53TG3D, SNU13, IGFL4, LHPP, PCDH19, LYNX1, LINC00237, OSTCP1, ACAP3, PPP3CB, MYH15, SKOR1, CEP97, HES3,
SLC7A11, PPIAP30, ZNF890P, NDUFA5, KIF1B, SPCS2P3, SLC7A14, RPL19P20, ST8SIA1, IGLCOR22-1, JAKMIP3, SIX3, MAPRE1P3, ZNF536, EXD2, ZNF653, NEXMIF, DGKZ, FNDC7, SEPTIN14P20, BTBD2, SLIT1, ZNF280B, NALF1, PVALEF,
NDRG4, KCNJ3, LNP1, FNDC9, AIRE, TMEM179, HRK, HMGN1P26, PCDH10, NAPEPLD, MAP6, VN1R107P, AP3B2, RPS6KL1, FIMP1, CELF3, CACNA1I, SCG2, LINC00567, CHRM1, LRP4-AS1, FGF20, ANKRD24, LIN7B, SNRPD2P2,
PROX1-AS1, BAALC-AS2, HINT3, PSTK, BSN-DT, ABAT, HAR1B, FRMPD3-AS1, LINC00269, CA14, LINC00349, DRGX, LCMT1, SIRT2, PTPRN, TTLL7, PPP1R12BP1, CDH15, OCM2, PATE2, CALY, DAB1, SMIM10L2A, NKAIN3, IL1RAPL1,
IDNK, C21orf91, PTP4A2, VAPB, CPT1C, CALB1, TRIM26BP, DOK5, TEX2, SIX3-AS1, ANKRD18B, CKMT1B, KCNJ6, RMND5A, LINC00562, SRP9, SPMIP7, EID2B, TECPR2, SRGAP2C, KLRC2, TRIM3, ABCB10P4, HCG17, ARHGAP44,
ATP6V1B2, CNTN5, UCHL1-DT, OLFM2, CDKL3, PRRT3, EPHA4, PLEKHM2, CARMIL3, NPIPP1, NXPH1, MAP9, CHD5, GRM7-AS3, SLC9B2, CRMP1, KCNAB1, LHX5, ZNF415, KRT18P6, PCDH11X, DNAJA4, ZDHHC11B, GPR19, SLC35A5,
FXYD6P2, SPACDR, PGAM1P4, WSCD2, TOMM70, LRRC37A16P, MCTP1, HINT1P1, CRIPTOP7, LINC00575, ERICH6B, HAP1, ZFHX4-AS1, THAP2, SCG5, SAGE1, OR2M1P, RAB30, SLC6A5, TMC2, FAM43B, GLMN, UNC79, SRI, WDR17

Gene set: brain
1: The portion of the vertebrate central nervous system that constitutes the organ of thought and neural coordination, includes all the higher nervous centers receiving stimuli from the sense organs and interpreting and correlating them to formulate the motor impulses, is made up of neurons and supporting and nutritive structures, is enclosed within the skull, and is continuous with the spinal cord through the foramen magnum. Also named encephalon. 2: A nervous center in invertebrates comparable in position and function to the vertebrate brain. (BRENDA Tissue and Enzyme Source Ontology, BTO_0000142)
